negative regulation of extracellular matrix organization
Homo sapiens, Gene Ontology annotations

Any process that stops, prevents or reduces the frequency, rate or extent of extracellular matrix organization.

Identifier: GO:1903054
Synonyms: down regulation of extracellular matrix organisation; down regulation of extracellular matrix organization; down-regulation of extracellular matrix organisation; down-regulation of extracellular matrix organization; downregulation of extracellular matrix organisation; downregulation of extracellular matrix organization
Parent terms: is a negative regulation of cellular component organization; is a regulation of extracellular matrix organization
Regulates: negatively regulates extracellular matrix organization
Child terms with annotated genes: negative regulation of extracellular matrix constituent secretion (4); negative regulation of extracellular matrix disassembly (12); negative regulation of extracellular matrix assembly (11); negative regulation of collagen fibril organization (3)
Aspect: biological process
Evidence codes: IDA direct assay

Genes annotated directly (1):
- FAP (fibroblast activation protein alpha): involved in, IDA PMID:10455171

Further genes annotated to more specific terms (26):
ADTRP, CHADL, CST3, DPP4, EMILIN1, GDPD2, MIR145, MIR18A, MIR19A, MIR19B1, MIR24-1, MIR27B, MIR29B1, MIR29C, MIR483, MIR9-1, MIR92A1, MIR98, NOTCH1, PPARG, RECK, TGFB1, TGFBR3, TIMP3, TNFRSF1A,
TNFRSF1B
